GO term: ruffle membrane
Species: Homo sapiens
Database: Gene Ontology annotations
Description: The portion of the plasma membrane surrounding a ruffle.
Identifier: GO:0032587
Parent terms: is a cell projection membrane; is a leading edge membrane; part of ruffle
Aspect: cellular component
Evidence codes: IBA biological aspect of ancestor; IDA direct assay; IEA electronic annotation; IMP mutant phenotype; ISS sequence or structural similarity; NAS non-traceable author statement

Genes annotated directly (61):
- ABCA7 (ATP binding cassette subfamily A member 7): located in, ISS (existence overlaps phagocytosis); IEA
- ADAM17 (ADAM metallopeptidase domain 17): colocalizes with, IDA PMID:14970227
- AIF1 (allograft inflammatory factor 1): colocalizes with, IDA PMID:18699778; IBA | located in, IEA
- AIF1L (allograft inflammatory factor 1 like): colocalizes with, IBA | located in, IEA
- APC (APC regulator of Wnt signaling pathway): located in, IDA PMID:19151759; IEA
- ARF4 (ARF GTPase 4): located in, IDA PMID:12446727
- ARHGEF2 (Rho/Rac guanine nucleotide exchange factor 2): is active in, IBA | located in, IDA PMID:19043560; IEA
- BMX (BMX non-receptor tyrosine kinase): located in, IDA PMID:11331870
- C2CD5 (C2 calcium dependent domain containing 5): located in, IDA PMID:21907143
- CDKL5 (cyclin dependent kinase like 5): colocalizes with, ISS
- CLASP2 (cytoplasmic linker associated protein 2): located in, IDA PMID:20937854; IEA
- DLC1 (DLC1 Rho GTPase activating protein): located in, IDA PMID:19158340
- EEF1A1 (eukaryotic translation elongation factor 1 alpha 1): located in, IDA PMID:19158340
- EGFR (epidermal growth factor receptor): is active in, IDA PMID:11331309
- EPB41L5 (erythrocyte membrane protein band 4.1 like 5): is active in, IBA | located in, IEA
- EPS8 (EGFR pathway substrate 8, signaling adaptor): is active in, IBA | located in, ISS; IEA
- EPS8L1 (EPS8 signaling adaptor L1): is active in, IBA | located in, IDA PMID:14565974; IEA
- EPS8L2 (EPS8 signaling adaptor L2): is active in, IBA | located in, IDA PMID:14565974; IEA
- EPS8L3 (EPS8 signaling adaptor L3): is active in, IBA
- FAM107A (family with sequence similarity 107 member A): located in, IDA PMID:20543869; IEA
- FAP (fibroblast activation protein alpha): located in, NAS PMID:10455171; IEA
- FGR (FGR proto-oncogene, Src family tyrosine kinase): colocalizes with, ISS; IEA | located in, IEA
- HIP1R (huntingtin interacting protein 1 related): located in, IDA PMID:14732715
- IFIT5 (interferon induced protein with tetratricopeptide repeats 5): located in, IDA PMID:23317505; IEA
- INPP5K (inositol polyphosphate-5-phosphatase K): located in, IDA PMID:12556481
- ITGA5 (integrin subunit alpha 5): colocalizes with, IDA PMID:14970227
- ITGAV (integrin subunit alpha V): located in, IDA (existence overlaps mitotic cell cycle) PMID:25063885
- ITGB1 (integrin subunit beta 1): colocalizes with, IDA PMID:14970227 | located in, NAS PMID:10455171; IEA
- ITGB3 (integrin subunit beta 3): located in, IDA (existence overlaps mitotic cell cycle) PMID:25063885
- JCAD (junctional cadherin 5 associated): is active in, IBA | located in, IDA (part of blood vessel endothelial cell) PMID:28705794
- KANK1 (KN motif and ankyrin repeat domains 1): located in, IDA PMID:19559006; IEA
- KCNN4 (potassium calcium-activated channel subfamily N member 4): located in, IDA PMID:24591580; IEA
- MACF1 (microtubule actin crosslinking factor 1): located in, IDA PMID:20937854; IEA
- MTSS2 (MTSS I-BAR domain containing 2): located in, IDA PMID:20875796
- NME1 (NME/NM23 nucleoside diphosphate kinase 1): located in, IDA PMID:16814409
- PDPN (podoplanin): located in, IDA PMID:17046996; IEA
- PDXP (pyridoxal phosphatase): colocalizes with, IDA PMID:15580268 | located in, IEA
- PIP5K1A (phosphatidylinositol-4-phosphate 5-kinase type 1 alpha): located in, IDA PMID:20660631; IEA
- PLA2G4F (phospholipase A2 group IVF): is active in, IBA | located in, IEA
- PLCG1 (phospholipase C gamma 1): is active in, IDA PMID:11331309; IBA | located in, IEA
- PLCG2 (phospholipase C gamma 2): is active in, IDA PMID:11331309; IBA | located in, IEA
- PLEK (pleckstrin): located in, IDA PMID:9060471
- PLEKHA1 (pleckstrin homology domain containing A1): located in, IDA PMID:12101241
- PLEKHO1 (pleckstrin homology domain containing O1): is active in, IBA | located in, IEA
- PPP1R9B (protein phosphatase 1 regulatory subunit 9B): located in, IDA PMID:19151759; IEA
- PSD (pleckstrin and Sec7 domain containing): is active in, IBA | located in, IDA PMID:23603394; IEA
- PSD2 (pleckstrin and Sec7 domain containing 2): is active in, IBA | located in, ISS; IEA
- PSD3 (pleckstrin and Sec7 domain containing 3): is active in, IBA | located in, ISS; IEA
- PSD4 (pleckstrin and Sec7 domain containing 4): is active in, IBA | located in, IDA PMID:23603394; IEA
- RAC1 (Rac family small GTPase 1): located in, IDA PMID:11084340; IDA PMID:20875796; IEA
- RIGI (RNA sensor RIG-I): located in, IDA PMID:19122199; IEA
- RPS3 (ribosomal protein S3): located in, IDA PMID:16814409
- SH3BGRL3 (SH3 domain binding glutamate rich protein like 3): located in, IMP PMID:34380438; IEA
- SH3YL1 (SH3 and SYLF domain containing 1): is active in, IBA | located in, IDA PMID:21624956
- SNTG1 (syntrophin gamma 1): located in, IDA PMID:15485858
- SPATA13 (spermatogenesis associated 13): located in, IDA PMID:19151759; IEA
- SYNJ2 (synaptojanin 2): located in, IDA PMID:11084340; IEA
- TIRAP (TIR domain containing adaptor protein): located in, ISS
- TPM1 (tropomyosin 1): located in, IDA PMID:12686598
- TWF1 (twinfilin actin binding protein 1): colocalizes with, IEA; ISS PMID:12807912
- WWC1 (WW and C2 domain containing 1): located in, IDA PMID:18190796; IEA

Genes annotated directly: located in, IEA (36):
- ADGRE2 (adhesion G protein-coupled receptor E2)
- ARHGAP45 (Rho GTPase activating protein 45)
- ARHGEF4 (Rho guanine nucleotide exchange factor 4)
- CFL1 (cofilin 1)
- CIB1 (calcium and integrin binding 1)
- CLCN3 (Cl-/H+ antiporter 3)
- CORO1C (coronin 1C)
- DIAPH1 (diaphanous related formin 1)
- EPHA2 (EPH receptor A2)
- ERBB2 (erb-b2 receptor tyrosine kinase 2)
- EZR (ezrin)
- FERMT1 (FERM domain containing kindlin 1)
- FGD2 (FYVE, RhoGEF and PH domain containing 2)
- FGD5 (FYVE, RhoGEF and PH domain containing 5)
- KSR1 (kinase suppressor of ras 1)
- LCP1 (lymphocyte cytosolic protein 1)
- MTMR6 (myotubularin related protein 6)
- MTMR9 (myotubularin related protein 9)
- MYO1C (myosin IC)
- MYO6 (myosin VI)
- NF2 (NF2, moesin-ezrin-radixin like (MERLIN) tumor suppressor)
- PACSIN2 (protein kinase C and casein kinase substrate in neurons 2)
- PAK1 (p21 (RAC1) activated kinase 1)
- PDE4A (phosphodiesterase 4A)
- PDE9A (phosphodiesterase 9A)
- PIP5K1C (phosphatidylinositol-4-phosphate 5-kinase type 1 gamma)
- PTPRJ (protein tyrosine phosphatase receptor type J)
- RASGRP2 (RAS guanyl releasing protein 2)
- RHOA (ras homolog family member A)
- SH2D3C (SH2 domain containing 3C)
- SPRY2 (sprouty RTK signaling antagonist 2)
- SPRY4 (sprouty RTK signaling antagonist 4)
- SRC (SRC proto-oncogene, non-receptor tyrosine kinase)
- TESC (tescalcin)
- THEM4 (thioesterase superfamily member 4)
- TLN1 (talin 1)

Genes annotated directly: located in, ISS; IEA (4):
AKT2, APPL2, PACSIN1, TRPV4

Shown not to apply (1):
- RAB34 (RAB34, member RAS oncogene family): located in, IDA PMID:17881736
